Cell type: Alveolar cell Type 2, Lung
Species: Homo sapiens
Database: CellMarker 2.0
Cell Ontology: CL:0002063
Papers: scRNA-seq assessment of the human lung, spleen, and esophagus tissue stability after cold preservation. Genome biology 2020 (PMID 31892341)
Tissue: Lung
Condition: normal

Marker genes (4):
- AGER (advanced glycosylation end-product specific receptor): experiment (PMID 31892341)
- EPCAM (epithelial cell adhesion molecule): experiment (PMID 31892341)
- SFTPC (surfactant protein C): experiment (PMID 31892341)
- SLPI (secretory leukocyte peptidase inhibitor): experiment (PMID 31892341)
